Organism: Mus musculus
Source: Enrichr library COVID-19 Related Gene Sets 2021
Set type: gene sets from coronavirus studies: infection signatures, host interactors and screen hits
Resource: https://maayanlab.cloud/covid19/

Genes (272):
Pom121, Eppk1, Angptl4, Tet2, Evi2a, Nlrc5, Acap1, Gtpbp2, Klrk1, Vps13d, Helz2, Lamp2, Napsa, Mcoln1, Adar, Tcirg1, Mcam, Rnf31, Esrra, Naa25, Tmem131, Nemp2, Ccn1, Tapbp, Nod2,
Hap1, Uba7, Tnfrsf1b, Vcan, Lag3, Zfyve26, Tor3a, Dclre1c, Mov10, Nxf1, Inhbb, Ifng, Srrm2, Atp13a1, Cd53, Ms4a14, Syt15, Mpeg1, Gba1, Prf1, Plac8, Cd274, B2m, Sbno2, Bdkrb2,
P2rx7, Chrnb2, Dhfr, Irf2, Nr1d1, Sell, Ccl7, Isg15, Zzef1, Fnbp4, Lgals3bp, Tap1, Cd4, Kmt2d, P2rx4, Aim2, Sh3bp2, Ifit2, Smcr8, Abca7, Atp6ap1, Lrp10, Cd86, Grn, Ddhd1,
Arid5a, Tinagl1, Col4a1, Parp10, Cd69, Xdh, Pml, Lipg, Sema7a, Adcy7, Mx2, Znfx1, B4galt5, Gpr35, Ube2l6, Rnf213, Ido1, Ifit3, Tgfbi, Zcchc2, Parp12, Tep1, Oas2, Il1rn, Ccnl2,
Itprip, Daxx, Ttc17, Alpk1, Bst2, Ifi44, Mx1, Cers6, Ccr9, Ncapd2, Cd300ld, Ly6e, Resf1, Rigi, Kcna3, Tpp1, Art3, Slc7a8, Tdrd7, Sdc3, Lgmn, Angpt2, Rgs1, Icam1, Mfap3,
Tpcn2, Slc12a4, Casp4, Ubr4, Tmem209, Dop1b, Slc7a1, Jak3, Gla, Ccl2, Mctp2, Ddx60, Serpine1, Clcn7, Zbp1, Tmem67, Agrn, Ccnl1, C2, Mycbp2, Parp14, Isg20, Dhx58, Mthfr, Fndc3a,
Itgb7, Hpse, Pvr, Tank, P2ry14, Pld4, Slc23a2, Vmp1, C3ar1, Ncstn, Pla2g7, Herc6, Plxnb2, Rnf225, Pfkfb3, Cxcl11, Il15ra, Elovl1, Dtx3l, Il2rg, Cxcl10, Slc3a2, Scimp, Ifih1, Atp8b4,
Il10ra, Atp7a, Whamm, Parp11, Smg1, Samd9l, Sftpb, Gbp5, Fn1, C4b, Ascc3, Msr1, Tap2, Ptpn22, Trafd1, Plvap, Notch1, Siglec1, Susd6, Szt2, Alas2, Gzma, Cmpk2, Setdb2, Kcnj15,
Il18bp, Tlr7, Cd40, Batf2, Slc9a8, Slc7a5, Atp10a, Itga5, Rhbdf2, Dot1l, Atf6, Tlr3, Slc28a2, Taf1d, Gca, Xaf1, Lyve1, Scarf1, Gpr141, Stom, Arel1, Ceacam1, Ch25h, Zc3h7a, Apod,
Nrros, Usp18, Arhgef37, Thbs1, Pdia6, Gpnmb, Arhgap17, Malt1, Slco3a1, Stat2, Rsad2, Ifit1, Cfb, Slc15a4, Csrnp1, Syngr2, Noct, Tnfaip3, Notch2, Themis2, Sdc4, Sp100, Ccr5, Tmem184b, Hmgcr,
Slamf7, Irf7, Gzmb, Mlkl, Oas3, Evi2b, Lama5, Ptprj, Cd93, Zup1, Dock2, Klk1, Ptprc, Cd180, Tmem106a, Tlr9, Itga2, Tnfsf10, Dennd1a, Robo4, Syvn1, Slc29a3

Gene set: 500 genes up-regulated by SARS-CoV-2 in mouse lung tissue from GSE150847
Study: GSE150847
